Transcription factor: ZNF679 (zinc finger protein 679)
Species: Homo sapiens
Database: ChEA3 tissue library, pancreas
Content: genes co-expressed with the factor in samples of this tissue

Co-expressed genes (300):
RP11-10F11.2, SLC25A15P2, SPHAR, RP11-162I7.2, RP11-32B5.2, RP11-101E19.8, ZNF735, RPL23AP78, PIGPP2, KLHL2P1, RP11-58H15.3, RP11-760D2.4, RP11-1082L8.1, RP5-1053E7.3, GPATCH11P1, RP11-293D9.2, CHCHD3P3, RP11-182N22.7, RP11-791G16.4, RP11-57B24.2, SLC25A6P3, ZNF736P6Y, CTD-2119L1.1, RP11-47G4.1, ZNF736P5Y,
AC013429.4, ZNF725P, RP11-341D18.6, CTB-50E14.5, RP11-665C16.1, PIGPP3, NIFKP2, RPL21P129, CLIC1P1, RP11-361A23.2, RP11-88E18.1, ST13P15, FCF1P5, ADH5P2, IL2, RP11-225N10.3, RP3-472M2.2, FAM8A3P, CTB-88F18.2, ZFRP1, RPL21P47, RPL21P75, OR10AE1P, RAP1AP, RPL23AP50,
RP1-319M7.2, CNOT7P2, PTTG1P1, RP11-557F20.2, FKBP4P6, RP5-837M10.1, YBX1P3, ELK2BP, UBE2CP1, CTB-1I21.2, FAM220BP, RPL21P109, METTL15P3, RP11-175B9.3, RP11-569A2.2, RP11-813P10.2, RP11-81H14.3, MAGOH2P, RP11-372K20.1, RP4-607J2.1, RP11-953B20.2, RNASE8, RP11-214J9.1, CTD-2272G21.2, PDLIM1P1,
HIGD1AP14, CTD-2015H6.2, ST13P21, CTD-2122P11.1, NPM1P32, RP13-346H10.2, RP1-101G11.2, TPT1P14, BEND3P2, RP11-317B3.2, RP11-58A17.2, ST13P16, HNRNPA1P66, RP11-204C16.4, AC002519.6, PRELID3BP10, SMARCE1P2, MAPK6P2, CTD-2116N17.1, RP1-102G20.4, BTBD10P1, RP11-136C24.1, RP11-454P7.1, HNRNPA1P7, IPO7P1,
RP4-792G4.3, RPS26P3, RPS4XP18, AL356289.1, RP11-365D23.4, CTC-250P20.1, RP11-274J15.2, RP11-629O4.1, RP3-355L5.3, RP11-56H16.1, RP11-959F10.5, BTBD10P2, AC027612.1, CDC42P2, RP1-281H8.3, CTD-2571L23.9, GAPDHP76, CTD-3018O17.6, RP11-73M18.11, XXBAC-B562F10.12, HNRNPA1P57, ZNF728, ZNF479, RPL23AP18, SLC2A3P4,
RP11-203L2.3, YWHAZP7, RAP1BP3, ENPP7P12, GDI2P1, RPL21P110, RPL21P106, RP5-933K21.2, RPL23AP73, TMED11P, RP11-19G24.1, ATP5PBP1, POM121L14P, RP3-509I19.1, RP11-760D2.13, VDAC2P1, ADH5P3, RP11-11C20.1, RP11-444J21.2, RP11-177C12.4, LARP1P1, MSTN, RPS27AP2, HERC2P10, AC010412.1,
AC022405.1, CTAGE15, GLULP4, TLK1P1, NPM1P10, KRASP1, ADH5P4, RBMXP1, RPL21P103, PCDHGC5, ST13P13, CDC42P5, RPL7P45, RPL21P66, RP11-325E14.2, RP11-112N19.1, RP11-423F24.3, EEF1A1P5, RPL21P136, FTH1P20, HNRNPCP10, ADAM7, GGTLC2, BNIP3P25, RP11-536C10.12,
NPM1P27, RP5-1021I20.4, RP11-430C7.2, EEF1A1P29, VPS26AP1, RPS6P22, RP11-117N2.2, RP3-399J4.1, RPL23AP52, RPL23AP95, CROCCP5, KRT8P25, RPL21P71, KRT8P28, TOMM20P1, RP11-73B8.1, ST13P20, HSPD1P8, RP3-347M6.2, RP11-536C10.1, RP11-355K23B.1, RPL29P22, RPL23AP31, ADGRE4P, RPL7P58,
ST13P19, PDXDC2P, CHCHD3P1, TFAMP1, NFYAP1, MTND2P32, HS6ST1P1, SPATA2P1, AC006445.7, RPL35P9, AC002069.6, RP11-262D11.2, RP11-62E14.2, CYP4F60P, RP11-9D8.1, SF3A3P1, CTAGE14P, RGPD4, PDE7B, TNPO1P3, POU4F2, RPL21P134, CTD-2244C20.1, RP11-760D2.7, RPL23AP38,
SINHCAFP1, ST13P10, BCLAF1P2, RP11-340I6.6, HCRTR1, RP4-814D15.1, PABPC1P2, AC091492.2, RP11-1042B17.1, RP11-420A21.1, RP11-69M1.3, AC013474.4, ATP5F1CP1, RP11-641A6.5, RP11-432B6.3, RPL7P25, ACSM6, CYCSP23, RPL29P33, YWHAEP5, PRDM5, RP11-566K19.8, GRAMD4P7, RPL21P126, THAP12P9,
RP11-173A6.2, CLDN20, PALM2AKAP2, HNRNPA1P71, RP3-522P13.1, CTD-2313J17.3, RP11-129H15.4, RPL7P16, RP4-604A21.1, AC007318.5, AC073610.5, HNRNPCL1, CTD-2285G11.1, AC092835.2, RPL7P50, RP11-254A17.1, RPS26P47, H2BP1, ACTG1P18, TOMM20P4, RAC1P2, HNRNPKP2, STPG2, TTC23L, MTCYBP14,
RPL21P42, TRDMT1, RPL21P33, RP11-539G18.1, RPL5P26, RPS7P15, RP11-446E9.1, RPL21P43, RPS27P14, CTD-2290P7.1, CDC42P6, RP11-136C24.3, TPT1P13, RP11-30L15.4, MORF4L1P5, HNRNPA1P69, THAP10, EIF2S3B, KRT18P35, RP11-23F23.3, RPL21P107, TTLL2, TPT1P6, HNRNPA1P5, RP11-3D23.1
